Disease: non-syndromic X-linked intellectual disability 81
Species: Homo sapiens
Database: Rat Genome Database disease ontology annotations
Description: A non-syndromic X-linked intellectual disability characterized by moderate to severe intellectual disability that has material basis in hemizygous mutation in a region on chromosome Xp11.2-q12.
Identifier: DOID:0112033
Synonyms: MRX81; XLID81; X-linked intellectual developmental disorder 81; X-linked mental retardation 81
Parent terms: is a non-syndromic X-linked intellectual disability; is a X-linked recessive disease
Evidence codes: IAGP association of genotype and phenotype

Genes annotated directly (1):
- CLCN4 (Cl-/H+ antiporter 4): IAGP from ClinVar PMID:25741868
